# Fosinopril Action Pathway

Organism: Mus musculus
Source: PathWhiz, Enrichment Map gene sets
Note: members projected from human orthologs

Genes (2):
Ace, Agt

Identifier: PW000227
